microRNA set: Klhl31
Species: Mus musculus
Database: miEAA, miRTarBase mature

microRNAs (8):
mmu-miR-129-5p mmu-miR-1843b-5p mmu-miR-362-3p mmu-miR-3057-5p mmu-miR-126a-5p mmu-miR-329-3p mmu-miR-1953 mmu-miR-1897-5p
